# ZNF524 (zinc finger protein 524)

Organism: Homo sapiens
Source: ChEA3 tissue library, all tissues
Content: genes co-expressed with the factor in samples of this tissue

Co-expressed genes (300):
C5orf67 AC008834.2 RPL36AP55 RP11-192M23.1 RPS26P13 PEBP1P3 CHCHD2P6 FTH1P1 SMCR8 BTF3P11 TPT1P10 DCPS PNPLA6 STXBP2 AMDHD2 SAP18P2 NADK RP11-399N22.3 CTDSP1 RPLP0P7 TSPO S1PR4 RHOG NME3 ARRB2
SEC11B CSK MGAT1 CYBA GRN KIAA0040 RPS23P9 OGFR TGFB1 SCYL1 TCIRG1 EFHD2 SPI1 DPP7 UNC93B1 HGS GNB2 RP11-281J9.1 RP1-140J1.4 ANXA11 OAZ1 CHMP4B GPX1 GNAI2 ADTRP
PPP1R18 ZNF865 ACAD8 UXT NAA60 GRK2 SECTM1 TWF2 STX10 VASP RP11-480I12.2 NOP56P3 USF2 TYMP EHBP1L1 OSCAR NUCB1 UBA52 FGD3 SHKBP1 ARPC1B GPSM3 SCAMP2 TNFRSF14 ESRRA
MAN2B1 RPL15P21 SH3BP1 KCNN4 TNFRSF1B RXRA FCGRT EGLN2 LAPTM5 HLA-A WAS GRK6 LRP10 LYPLA2 TAGLN2 MAF1 LGALS9 RPL31P35 ARAP1 PPP6R1 ZYX NCF4 NBR1 PRKCD FBXW5
RELB ANAPC2 MAP3K11 VSIR TOM1 RNH1 NOP53 PCYOX1L R3HDM4 ARSA PARP10 PLEKHO2 RAB1B CORO1A SBNO2 SIPA1 BCL3 AP5B1 ABCA7 STK40 TRABD TATDN2 SDF4 ARHGAP45 NR1H2
ARHGAP4 ABTB1 MVP RP3-486D24.1 FERMT3 RIN3 ABHD17A GMIP BRI3 CORO1B ABCD1 FKBP8 GRINA LSP1 EIF2B1 FMNL1 TYROBP RP4-778K6.1 STAT6 IKBKG IRF1 CAPZB HCK WDR81 APOBR
RPS6KA1 TNFRSF1A IMPDH1 HLA-B CAPN1 STX5 TRAPPC14 RAB35 ADAM8 LRRC25 TMEM250 SHARPIN CEBPB CAPG POLD4 RAB5IF JOSD2 TFEB BTN3A3 METRNL GAK MED25 EEF1D MAPKAPK2 SELPLG
RPS6KA4 TMEM259 HLA-E UNC13D TYK2 AIPL1 GAA RNASEH2C CD14 CORO7 KLF16 ARF5 CHMP1A PKN1 CNPY3 EML3 AKT1S1 MAP2K3 PPM1M CCM2 RAB5C ARAF AP5Z1 LRCH4 VPS13A
TMBIM1 UBALD2 CTSD CEBPA PYGO2 RAC2 ARPC4 CD37 RILP CTSZ CPTP NAPA LILRB3 ZNF787 PILRA YPEL3 BAX FBRS DOK3 NINJ1 GUK1 RPL28 PPP1R12C UBALD1 SMG5
PGAP6 NCF1C TBXAS1 APH1A NFAM1 SLC15A3 SUN2 ATP6V0C RP11-458F8.3 RARA GRAMD1A XPO6 MYO1G CTDNEP1 NCF1 SIGLEC9 STK11 NBEAL2 EHD1 MBOAT7 TFE3 XAB2 LMF2 GPR108 SASH3
KIAA2013 S100A11 NCF1B DCAF11 ADGRE5 AIP RNF126 RP11-277B15.1 ARHGAP30 HLA-C FAM32A CYTH4 CAPNS1 CARD11 WASH3P MYO9B ARHGEF1 CCND3 CSNK1G2 RNF166 TMED9 HSF1 CFP ARHGAP27 CD4
RGS14 KRCC1 MYO1F ARRDC1 DENND1C IFI30 EMP3 RALY FURIN ELF4 WARS2 PLEKHM2 RP11-195C7.2 CLCN7 HK3 RPL4 RPL7AP3 FLII MFNG CENPB RP11-330L19.1 RP11-129B9.1 PTPN6 MOB3A CTSA
